Set: PMC9381904-PSP4-11-951-s005.xlsx-Bottom-up-TARGET
Species: Homo sapiens
Database: Enrichr library Rummagene signatures
Study: PMC9381904
Set type: gene sets mined from supplementary tables of open-access papers
Resource: https://rummagene.com/

Labelled up (12):
- CYP2C19 (cytochrome P450 family 2 subfamily C member 19)
- CYP1A2 (cytochrome P450 family 1 subfamily A member 2)
- XDH (xanthine dehydrogenase)
- BRD2 (bromodomain containing 2)
- SLC35A2 (solute carrier family 35 member A2)
- HR (HR lysine demethylase and nuclear receptor corepressor)
- NDUFB6 (NADH:ubiquinone oxidoreductase subunit B6)
- RAPGEF5 (Rap guanine nucleotide exchange factor 5)
- CYP2C9 (cytochrome P450 family 2 subfamily C member 9)
- CYP2C18 (cytochrome P450 family 2 subfamily C member 18)
- CYP2D7 (cytochrome P450 family 2 subfamily D member 7 (gene/pseudogene))
- CYP2D6 (cytochrome P450 family 2 subfamily D member 6 (gene/pseudogene))
